# pulmonary hyperemia

Organism: Mus musculus
Source: Mouse Genome Informatics, Mammalian Phenotype annotations of single-gene genotypes

increased amount of blood flow into the lungs

Genes whose perturbation gives this phenotype (2):
- Cav1 (caveolin 1, caveolae protein): Cav1<tm1Mls>/Cav1<tm1Mls> PMID:14690422
- Ash1l (ASH1 like histone lysine methyltransferase): Ash1l<Tn(pb-Act-RFP)1.AF0-180T25Zhu>/Ash1l<Tn(pb-Act-RFP)1.AF0-180T25Zhu> PMID:24012418

Identifier: MP:0010855
Synonyms: lung hyperaemia; lung hyperemia; pulmonary hyperaemia
Parent terms: is a abnormal pulmonary circulation
